# antigen processing and presentation of endogenous peptide antigen via MHC class I via ER pathway, TAP-independent

Organism: Mus musculus
Source: Gene Ontology annotations
Aspect: biological process
Evidence codes: IBA biological aspect of ancestor

The process in which an antigen-presenting cell expresses a peptide antigen of endogenous origin on its cell surface in association with an MHC class I protein complex following intracellular transport via a TAP-independent ER pathway. The peptide is typically a fragment of a larger endogenous protein which has been degraded within the cell and becomes associated with the MHC class I molecule in the ER following transport from the cytosol via a TAP-independent pathway. Class I here refers to classical class I molecules.

Genes annotated directly: involved in, IBA (25):
H2-M2, H2-T3, H2-M10.1, H2-T24, H2-Q7, Raet1a, Azgp1, Raet1c, H2-T23, H2-T5, H2-D1, Raet1e, H60c, H2-K1, H2-Q9, H2-M9, H2-M1, H60b, Raet1d, H2-Q6, H2-M11, Raet1b, H2-Q10, H2-L, H2-Q8

Identifier: GO:0002486
Synonyms: endogenous peptide antigen processing and presentation via MHC class I via ER pathway, TAP-independent; TAP-independent antigen processing and presentation of endogenous peptide antigen via MHC class I via ER pathway; TAP-independent endogenous peptide antigen processing and presentation via MHC class I via ER pathway
Parent terms: is a antigen processing and presentation of endogenous peptide antigen via MHC class I via ER pathway
